Organism: Homo sapiens
Source: Enrichr library DisGeNET
Set type: genes associated with a disease
Resource: https://www.disgenet.org

Genes (9):
- CDKN2A (cyclin dependent kinase inhibitor 2A)
- CDKN2B (cyclin dependent kinase inhibitor 2B)
- CDKN2D (cyclin dependent kinase inhibitor 2D)
- F9 (coagulation factor IX)
- IL23A (interleukin 23 subunit alpha)
- MRPL28 (mitochondrial ribosomal protein L28)
- NXT1 (nuclear transport factor 2 like export factor 1)
- REG1A (regenerating family member 1 alpha)
- SUB1 (SUB1 regulator of transcription)

Set: Melanoma astrocytoma syndrome
